Organism: Mus musculus
Source: Rat Genome Database disease ontology annotations
Evidence codes: IAGP association of genotype and phenotype; ISO sequence orthology

Genes annotated directly (3):
- Spink5 (serine peptidase inhibitor, Kazal type 5): IAGP from MouseDO; ISO from OMIM; ISO from ClinVar PMID:10835624; 2 more
- Gba1 (glucosylceramidase beta 1): severity, ISO PMID:16601670
- St14 (suppression of tumorigenicity 14 (colon carcinoma)): ISO from CTD PMID:20657595

Disease: Netherton syndrome
A skin disease that is characterized by chronic skin inflammation, trichorrhexis invaginata, atopic dermatitis and has material basis in mutations in the SPINK5 gene resulting in reduced capacity to inhibit serine proteases expressed in the skin.
Identifier: DOID:0050474
Synonyms: Comel-Netherton syndrome; ichthyosiform erythroderma with hypotrichosis and hyper-IgE; ICHTHYOSIS LINEARIS CIRCUMFLEXA; NETH; Netherton disease; NS
Parent terms: is a autosomal recessive congenital ichthyosis; is a syndrome; is a Multiple Abnormalities
